# cupric ion binding

Organism: Mus musculus
Source: Gene Ontology annotations
Aspect: molecular function
Evidence codes: IEA electronic annotation; IMP mutant phenotype; ISO sequence orthology; ISS sequence or structural similarity

Binding to a cupric ion, copper(2+).

Genes annotated directly (4):
- Muc2 (mucin 2): enables, ISS; ISO
- Park7 (Parkinson disease (autosomal recessive, early onset) 7): enables, IEA; ISO
- Prnp (prion protein): enables, IMP PMID:19381258
- Sumf1 (sulfatase modifying factor 1): enables, ISS; IEA; ISO

Identifier: GO:1903135
Synonyms: copper(2+)binding; Cu(2+) binding; Cu(II) binding
Parent terms: is a copper ion binding
